Organism: Homo sapiens
Source: Enrichr library PheWeb 2019
Set type: genes mapped to variants associated with a trait
Resource: http://pheweb.sph.umich.edu/

Genes (20):
AC007040.11, AS3MT, BACH1, BORCS7-ASMT, DGKB, GRIK1, HBS1L, HIBADH, HMHB1, JAZF1, MYB, OSR1, PARP4, PITRM1, PPIF, RBFOX1, SYT12, TAX1BP1, ZCCHC24, ZNF107

Set: Disturbances of sensation of smell and taste
